# optic nerve glioma

Organism: Mus musculus
Source: Alliance of Genome Resources disease annotations
Evidence codes: IEA electronic annotation

Glial cell derived tumors arising from the optic nerve, usually presenting in childhood.

Associated genes (1):
- Nf1 (neurofibromin 1): implicated via orthology, IEA based on NF1 (Hsa)

Identifier: DOID:4992
Synonyms: glioma of the optic nerve; Optic Glioma; optic gliomas; optic nerve gliomas
Parent terms: is a brain glioma; is a optic nerve neoplasm
